Organism: Homo sapiens
Source: TransmiR v3, ChIP-seq

Level 1: binding at a predicted promoter (6):
- hsa-mir-8089
- hsa-mir-26a-2
- hsa-mir-10396a
- hsa-mir-12136
- hsa-mir-3648-2
- hsa-mir-7-3

Level 2: binding at a promoter supported by high-throughput data (4):
- hsa-mir-320a
- hsa-mir-3912
- hsa-mir-598
- hsa-mir-6866

Transcription factor: ZNF114 (zinc finger protein 114)
